Organism: Mus musculus
Source: MSigDB 2026.2.Mm, GO biological process

Members (10):
C3, Cfp, Colec10, Colec11, Fcnb, Masp1, Masp2, Mbl2, Myo18a, Pla2g5

Gene list: GOBP_POSITIVE_REGULATION_OF_OPSONIZATION
positive regulation of opsonization
Exact source: GO:1903028
